Phenotype: antennal lobe glomerulus VM1
Species: Drosophila melanogaster
Database: FlyBase phenotype annotations (phenotypic class, or the anatomical structure affected)
Description: Ventro-medial glomerulus of the adult antennal lobe. It lies at the posterior medioventral corner of the antennal lobe, medial to glomerulus VM6.
Identifier: FBbt:00003956
Synonyms: antennal glomerulus VM1
Parent terms: is a adult olfactory antennal lobe glomerulus

Genes whose perturbation gives this phenotype (1):
- mam (mastermind): mam<k1514> PMID:17220884
